# TEAD1 (TEA domain transcription factor 1) (part 4 of 4)

Organism: Homo sapiens
Source: UniBind robust binding sites
Method: ChIP-seq peaks with a well-placed motif match, within 1000 bases of a transcription start site; from most of the collection's experiments

Genes with a site, most supported first, continued:
SCARNA16, MIR6516, TNRC6C, ENSG00000267676, LOC124900399, RN7SL454P, SCAT1, ENSG00000262772, SLC26A11, SGSH, ENSG00000262000, ENSG00000271340, ENSG00000213128, LMTK1, ENSG00000185168, AC110285.5, ENSG00000289182, NPLOC4, TSPAN10, PPP1R27, AC145207.2, ENSG00000278964, HEXD, OGFOD3, TBCD,
QTGAL, ENSG00000288807, AP005136.3, CBX3P2, ENSG00000266397, LINC01895, EPB41L3, AP005202.1, ENSG00000279479, AP005210.1, MTCL1, AP005432.1, AP001381.1, PPP4R1, LINC01255, MIR7153, AP001120.5, ENSG00000267733, ENSG00000267656, ENSG00000267756, ENSG00000267150, AC006557.3, RNU6-1021P, LINC01906, AP005901.2,
AP005901.6, MIB1, GATA6-AS1, CTAGE1, RBBP8-AS1, LAMA3, SS18, AQP4-AS1, TTR, ASXL3, ENSG00000267642, DTNA, RNA5SP455, SLC14A1, ENSG00000288545, LOXHD1, HDHD2, SMAD7, LIPG, MIR4320, MRO, MEX3C, MBD2, CCDC68, ENSG00000267402,
MALT1, MALT1-AS1, ENSG00000224367, SEC11C, ENSG00000267269, ENSG00000260440, AC105094.2, AC068112.1, LOC100421257, FBXO15, ENSG00000264116, AC018529.1, LOC124904332, SLC66A2, OR4G1P, PALM, MIR3187, ELANE, R3HDM4, CBARP, ENSG00000267778, MIDN, ENSG00000288704, RPS15P9, PLEKHJ1,
MIR6789, TLE2, TJP3, DAPK3, AC016586.1, AC007292.3, LRG1, ENSG00000267385, ENSG00000267408, TIPE1, TICAM1, PSPN, MCOLN1, MAP2K7, AC010336.1, ZNF562, ENSG00000267490, ENSG00000267370, C3P1, ICAM5, YIPF2, TIMM29, LDLR, KANK2, ELOF1,
ZNF833P, ZNF439, ZNF700, ENSG00000267179, MTND2P40, DHPS, ENSG00000285589, JUNB, MAST1, DNASE2, AC020934.2, MIR5695, RAD23A, ENSG00000279044, LYL1, CACNA1A, PODNL1, RFX1, AC022098.4, PALM3, ENSG00000141858, PTGER1, TECR, MIR639, NDUFB7,
EPHX3, BRD4, ENSG00000288618, CYP4F36P, EPS15L1, AC020917.2, CHERP, AC008764.6, OCEL1, AC010463.3, PLVAP, B3GNT3, ENSG00000273654, ENSG00000269145, IFI30, GATAD2A, ZNF14, MIR1270, ENSG00000268560, ENSG00000269779, ZNF85, ENSG00000268892, ENSG00000268278, ZNF100, CCNYL6,
ZNF849P, ZNF724, BNIP3P8, ENSG00000240231, ENSG00000268455, VN1R93P, ZNF726, ZNF276-AS1, BNIP3P40, AC010511.1, ENSG00000267014, AC008798.2, ENSG00000266910, ENSG00000267692, LINC01782, SLC7A9, KCTD15, SCGB2B2, DMKN, SBSN, CAPNS1, ZNF875, AC016590.2, AC093227.1, ZNF573,
ENSG00000267422, MAP4K1, EIF3K, SARS2, MRPS12, FBXO17, AC010605.1, ZFP36, RPS16, RPS29P26, CLC, DYRK1B, PLD3, C19orf47, RN7SL718P, CEACAM6, GRIK5, CIC, MEGF8, ENSG00000213904, ZNF576, IRGQ, SRRM5, SMG9, AC006213.7,
ZNF155, ZNF230, ZNF230-DT, ZNF223, ZNF284, ZNF224, ZNF227, ENSG00000224366, CEACAM19, ENSG00000267348, CKM, KLC3, FOSB, ERCC1, RTN2, PPM1N, VASP, QPCTL, SNRPD2, RSPH6A, IRF2BP1, CCDC61, IGFL3, LOC105372424, HIF3A,
AC093503.2, DACT3, FKRP, ZC3H4, C5AR2, NAPA, CARD8, SPHK2, AC022154.1, SEC1P, PLEKHA4, AC011450.1, RPL13A, SNORD35A, SNORD34, CPT1C, AC011495.3, SHANK1, ENSG00000269565, KLK1, KLK15, KLK6, AC011483.1, VSIG10L, SIGLEC6,
ZNF175, ENSG00000289967, ENSG00000269388, LINC01530, FPR1, FPR2, ZNF649, ZNF766, AC022150.1, ZNF816, ZNF816-ZNF321P, AC010328.1, ERVV-2, ZNF765, ZNF331, PRKCG, CDC42EP5, SYT5, ENSG00000267706, ZNF784, ZSCAN5A, AC006116.9, ZNF542P, ZNF772, ENSG00000268163,
ENSG00000268266, ZNF587B, ZNF814, ZNF446, AC012313.7, LOC105373346, LOC105373352, MYT1L, TRAPPC12, ADI1, RNASEH1, RNASEH1-DT, ENSG00000286905, ENSG00000188765, ENSG00000229550, ENSG00000289300, ENSG00000232044, RSAD2, KIDINS220, ENSG00000242136, AC093904.1, HPCAL1, ODC1, SNORA80B, ENSG00000257135,
RNU7-176P, LOC105373429, GREB1, RNU6-1288P, LOC105373440, AC113608.2, GACAT3, AC130710.1, ENSG00000287881, LINC01376, MIR4757, ENSG00000235411, AC012065.1, LDAH, LOC100507562, ENSG00000228999, ENSG00000234207, WDCP, SF3B6, FAM228B, RAB10, ENSG00000214465, SLC30A3, MPV17, GTF3C2,
GTF3C2-AS2, AC105398.1, BIRC6, ENSG00000230046, ENSG00000238038, ENSG00000286415, AC007378.1, RACK1P2, HEATR5B, GPATCH11, AC018693.1, ARHGEF33, ENSG00000252473, TMEM178A, HNRNPA1P57, MTA3, AC010883.3, RN7SL414P, ENSG00000228481, AC017006.1, RN7SL817P, RHOQ-AS1, CALM2, FBXO11, FOXN2,
LOC105374593, PPP1R21, ENSG00000272663, SPTBN1, PNPT1, RNA5SP93, BCL11A, PAPOLG, REL, REL-DT, LOC107985767, ENSG00000289855, ENSG00000233716, MDH1, WDPCP, RPS4XP5, ENSG00000226756, LOC105374780, LINC03050, LINC01873, ENSG00000232046, ETAA1, APLF, FBXO48, AC016700.3,
SNRPG, CD207, ATP6V1B1, RN7SL160P, MCEE, MPHOSPH10, CYP26B1, FBXO41, NAT8, ALMS1P1, DGUOK, MTHFD2, NECAP1P2, LOC102724497, LOC102724482, LINC01291, LINC01293, EVA1A, LRRTM4, ENSG00000290085, RNF103, CYTOR, ENSG00000232508, AQP7B, ENSG00000233275,
ENSG00000236750, ITPRIPL1, AC092675.1, AC018690.1, AFF3, LINC01849, AC016738.1, LINC01870, IL1R2, IL36R, AC108058.1, FHL2, UXS1, ST6GAL2, EDAR, AC011753.2, NPHP1, TTL, AC012442.1, LOC124907871, ENSG00000236255, INSIG2, DBI, TMEM37, EPB41L5,
AC012363.2, AC073257.2, TSN, ENSG00000235491, GYPC, AC010976.1, ENSG00000204399, NOC2LP1, ENSG00000225448, ENSG00000284659, LINC03124, ENSG00000230992, ENSG00000232474, AC011243.1, RNA5SP104, G3BP1P1, ENSG00000230037, ENSG00000228043, TEX41, ENSG00000231079, ARL5A, CACNB4, ENSG00000283228, FMNL2, RPRM,
AC013731.1, ITGB6, LINC02478, GCA, ENSG00000224490, TTC21B, RN7SKP152, ENSG00000213160, SSB, METTL5, SP5, LINC01124, TLK1, MAP3K20, ENSG00000227180, ENSG00000280414, CHN1, HOXD8, ENSG00000226363, ENSG00000213962, ZNF385B, AC068196.1, ENSG00000234663, NUP35, FAM171B,
RNA5SP114, MIR3129, COL5A2, SLC40A1, ASDURF, ENSG00000286165, PMS1, ORMDL1, AC006460.1, GLS, AC067945.4, NABP1, ENSG00000288900, TMEFF2, AC020550.2, RNA5SP115, PPIL3, ORC2, ENSG00000183308, CFLAR-AS1, AC007279.2, ALS2, BMPR2, AC064836.3, ENSG00000289490,
LOC100419685, KLF7, AC007879.1, ENSG00000223433, FZD5, AC083900.1, C2orf80, UNC80, ENSG00000234281, ENSG00000288732, ENSG00000231017, AC108066.1, ATIC, FN1, ENSG00000237525, AC122136.1, ENSG00000236478, ENSG00000279348, RPL37A, IGFBP2, IGFBP5, LOC100533848, TNS1, CATIP, CATIP-AS2,
CTDSP1, AC021016.3, USP37, CNOT9, CYP27A1, CNPPD1, ENSG00000290093, TUBA4A, TUBA4B, RESP18, SPEG, GMPPA, RPL23P4, ENSG00000290000, GAPDHP49, FARSB, CUL3, COL4A4, CAB39, MIR4777, ENSG00000260622, SAG, ENSG00000228445, LOC101927896, GBX2-AS1,
LOC93463, LOC105373953, UBE2F, KLHL30, ASB1, MIR4269, HDAC4-AS1, SNED1, LOC124905349, NRSN2-AS1, SRXN1, FAM110A, RAD21L1, ENSG00000232528, PDYN-AS1, TGM6, NOP56, DNAAF9, SIGLEC1, CDC25B, CENPB, PRNP, PRND, SLC23A2, AL121890.2,
AL121890.4, ENSG00000225640, SHLD1, PLCB4, SNAP25, SNAP25-AS1, LOC128706665, MKKS, MIR6870, AL050403.2, AL158042.1, LINC00687, SPTLC3, AL050320.1, MACROD2, FLRT3, AL138808.1, AL121892.1, AL132765.2, DZANK1, BBLNP1, LOC105372564, NXT1, ENSG00000234832, ENSG00000286117,
LINC01721, SYNDIG1, AL049594.1, LOC284798, ENSG00000279322, ENSG00000236542, ENSG00000283123, DUX4L37, ENSG00000212717, MIR1825, NOL4L-AS1, NOL4L-DT, C20orf203, BPIFB4, BPIFA4P, BPIFB9P, AL031668.1, EIF2S2, ENSG00000234087, ITCH, ENSG00000289720, ENSG00000230155, ENSG00000290934, RPL37P1, PHF20,
NDRG3, MTCL2, AL034422.1, LOC100287792, LBP, AL391095.3, MIR548O2, AL035251.1, PLCG1, PLCG1-AS1, ENSG00000235102, LOC124900463, ENSG00000229892, MYBL2, ENSG00000283142, LOC101929863, AL031663.3, WFDC13, RNU6ATAC38P, PLTP, NCOA5, SLC35H1, LOC124904917, ENSG00000283757, TP53RK,
ENSG00000271784, ZMYND8, RNU6-497P, ENSG00000287335, AL133342.1, DDX27, SNORD12, SNORD12B, ENSG00000277967, SLC9A8, UBE2V1, LINC01270, RIPOR3, BCAS4, SALL4, RPL36P1, TSHZ2, BCAS1, RNA5SP487, RAE1, PMEPA1, ENSG00000124224, VAPB, AL132655.1, GNAS,
ENSG00000276722, ENSG00000276859, PHACTR3, PPP1R3D, FAM217B, ENSG00000232121, SLCO4A1, TCFL5, AL096828.6, ENSG00000222439, ENSG00000226390, AL121829.2, RTEL1-TNFRSF6B, AL355803.1, ENSG00000271486, ENSG00000233236, AP000477.2, AP000477.3, ATP5PF, AP001439.1, LINC00161, ENSG00000236056, CLDN8, KRTAP20-1, FBXW11P1,
MIS18A, ENSG00000223799, IL10RB, IFNGR2, ENSG00000289939, GART, SON, ATP5PO, AP000317.1, KCNE2, LINC01426, RUNX1-AS1, CLDN14, SIM2, AP000697.1, ETS2, ENSG00000235888, PSMG1, GET1, GET1-SH3BGR, B3GALT5-AS1, PCP4, LINC00323, MIR6814, ENSG00000251778,
TFF2, AGPAT3, MTND5P1, UBE2G2, ENSG00000236519, ITGB2, PICSAR, PCBP3, ENSG00000205424, AP001476.3, RNU6-396P, ENSG00000203416, BCL2L13, MICAL3, AC000082.1, GNB1L, RTL10, ENSG00000289960, COMT, PRODHLP, SLC9A3P2, TMEM191A, CRKL, SLC7A4, MIR649,
ENSG00000291240, LOC107985532, MIR301B, MIR130B, ENSG00000253242, ENSG00000227710, RSPH14, ZDHHC8BP, AP000345.2, ENSG00000275609, ZNF70, AC253536.3, SUSD2, SPECC1L, ENSG00000215464, SPECC1L-ADORA2A, AL008721.1, MIATNB, PITPNB, TTC28-AS1, MIR3199-1, ENSG00000277460, MIR3199-2, ENSG00000278292, ASCC2,
LIF-AS1, SEC14L2, SLC35E4, SMTN, SELENOM, RNF185, MIR3928, PISD, DEPDC5, ENSG00000285404, SLC5A1, RFPL2, SLC5A4-AS1, ENSG00000236054, ISX, MB, TXN2, ENSG00000291015, CBX6, SNORD43, SYNGR1, ADSL, ENSG00000284431, MCHR1, DNAJB7,
SREBF2, LINC01315, PNPLA3, LINC00207, PHF21B, ENSG00000289160, ENSG00000235159, ENSG00000289044, MIR3619, FP325332.1, TBC1D22A, LINC00898, EPIC1, TYMP, CHKB-DT, CNTN6, CNTN4, ENSG00000288831, MRPS10P2, EGOT, EDEM1, AC026202.3, CAV3, RAD18, SRGAP3-AS2,
SRGAP3, AC022382.2, TADA3, ARPC4, ARPC4-TTLL3, RPUSD3, PRRT3, EMC3, ENSG00000180385, ENSG00000291224, HRH1, TIMP4, MTCO1P5, TSEN2, RAF1, ENSG00000290072, RNA5SP124, GRIP2, ENSG00000235629, NR2C2, COLQ, AC090945.1, LOC105376975, RNU4-85P, LINC00692,
LRRC3B, SLC4A7, RBMS3-AS1, LINC01985, KLHL25P1, GADL1, ENSG00000288926, OSBPL10, ZNF860, LINC01811, ARPP21, ENSG00000230067, TRANK1, ENSG00000236165, RPS16P4, GOLGA4, ITGA9, CTDSPL, ENSG00000290076, XIRP1, LOC124900557, EEF1GP3, ENSG00000287415, AC099541.1, VIPR1,
SS18L2, SEC22C, ENSG00000289558, HIGD1A, ENSG00000280571, ZNF662, AC006058.3, CDCP1, CRIPTO, ELP6, SHISA5, SLC25A20, USP4, AMT, INKA1, CISH, MAPKAPK3, IQCF5, ENSG00000242797, BAP1, RNU6ATAC16P, GLT8D1, SPCS1, ITIH4, STIMATE,
STIMATE-MUSTN1, TKT, ENSG00000240708, TASOR, IL17RD, ABHD6, AC126121.2, MAGI1-IT1, AC114401.1, AC112219.2, AC134508.2, MTCO3P47, GXYLT2, CNTN3, CADM2, HTR1F, LOC105377198, CGGBP1, C3orf38, ENSG00000239614, RBBP4P2, OR5H14, OR5H4P, OR5H7P, NXPE3,
ENSG00000242759, AC063923.2, LOC105374042, USF3, AC128687.2, QTRT2, CCDC191, ZBTB20, LINC02024, LINC03051, ENSG00000243276, ARHGAP31-AS1, RPL10P7, STXBP5L, AC072026.2, CSTA, WDR5B, ENSG00000242531, WDR5B-DT, KPNA1, LOC107984000, PARP15, UMPS, ENSG00000288713, ENSG00000244286,
7SK, ENSG00000280042, RNA5SP137, ZNF148, ENSG00000289324, SLC41A3, LOC124909425, AC133681.1, RNA5SP139, AC080005.1, LINC01565, ENSG00000244065, ACAD9, ACAD9-DT, MARK2P19, RPL32P3, ATP2C1, ANAPC13, CEP63, RNU6-789P, ARMC8, MRAS, PIK3CB, MRPS22, SPSB4,
LRRC78P, LOC105374134, RNU6-509P, ST13P15, PLSCR2, ZIC1, TM4SF1, TM4SF1-AS1, TM4SF4, COMMD2, RNF13, ENSG00000239351, AC117386.2, LINC01214, MED12L, ENSG00000242908, MBNL1, AC026347.1, RAP2B, LINC02877, LOC105374171, LEKR1, AC092944.3, IFT80, SMC4,
ARL14, ENSG00000239238, LRRC77P, ENSG00000206120, LINC02082, AC007849.1, KMT5AP3, PHC3, ENSG00000289233, LOC102724479, ENSG00000235943, ECT2, NLGN1, LOC105374235, DNAJC19, SOX2-OT, LOC105374243, RPL7L1P8, AC083801.2, DVL3, VWA5B2, FAM131A, ENSG00000288576, ENSG00000224187, TP63,
CLDN1, TMEM207, GMNC, ENSG00000223812, FGF12-AS1, PLAAT1, ATP13A4, OPA1-AS1, ENSG00000229155, AC024559.1, AC046143.2, AC106706.2, RNU6ATAC24P, SLC51A, SMCO1, NCBP2, NCBP2AS2, MELTF, DLG1, ZNF876P, ENSG00000251689, PCGF3-AS2, ENSG00000215367, SPON2, CTBP1-AS,
CTBP1-DT, FAM53A, SLC75A1, ENSG00000249673, ENSG00000287786, WFS1, LINC02481, AC097382.3, PSAPL1, GMPSP1, AC104825.1, AC105345.1, AC108037.1, ZEB2P1, AC104656.1, MIR573, ATP5MGP3, LINC02473, SOD3, AC093689.1, PGCKA1, AC021860.1, TLR1, TMEM156, UGDH,
AC021148.2, SMIM14, SMIM14-DT, RHOH, NSUN7, LINC02475, COX7B2, GABRB1, ATP10D, ENSG00000286294, LOC124900886, TXK, AC027271.1, SPATA18, LNX1-AS2, GSX2, KIT, ENSG00000249727, LINC02358, AC111194.1, NMU, EXOC1L, AC096588.1, ENSG00000162840, ENSG00000289942,
SULT1E1, ODAM, CSN3, CXCL6, PPBP, ENSG00000288796, EREG, G3BP2, USO1, NUP54, ENSG00000286074, SCARB2, ENSG00000289443, PRDM8, ENSG00000234568, ENOPH1, HNRNPDL, SCD5, AC104063.1, ARHGAP24, MAPK10-AS1, MAPK10, AFF1, ENSG00000249262, ABCG2,
CCSER1, GRID2, ATOH1, MIR3684, ENSG00000250496, ENSG00000249065, ADH1A, C4orf54, BANK1, ENSG00000251309, TACR3, AC096577.1, GSTCD, INTS12, ETNPPL, ENSG00000288913, PITX2, ENSG00000249519, ENSG00000288685, MIR302C, MIR302D, MIR367, MIR302A, MIR302CHG, MIR302B,
AC104779.1, UGT8, ENSG00000288921, AC093752.2, ANXA5, LINC01091, LOC124900775, PGRMC2, AC108052.1, LOC105377438, AC107463.1, ELF2, RAB33B, RAB33B-AS1, INPP4B, RN7SKP235, SMAD1, ENSG00000279845, LRBA-AS1, FBXW7, MIR4453HG, MIR4453, ARFIP1, TIGD4, ENSG00000250771,
FGA, ENSG00000280284, GASK1B, RXFP1, SPMIP2, RAPGEF2, LOC133332, RPL26P16, AC106872.12, TRIM75, MSMO1, AC079349.1, DDX60L, CBR4, ENSG00000251445, RPL6P12, CLCN3, LOC105377543, AGA-DT, LOC124900818, DCTD, WWC2-AS1, CLDN22, ING2-DT, ENSG00000254233,
MIR3945HG, LRP2BP, ANKRD37, SORBS2, F11, AC107050.1, FAT1, LINC02434, ENSG00000250523, AC122138.1, CEP72, ENSG00000249650, ZDHHC11, LINC02982, IRX4, ENSG00000249116, LOC124901165, IRX2, AC010634.1, LINC02114, AC010266.2, ENSG00000279698, AC027335.1, CCT5, ATPSCKMT,
MARCHF6-DT, ENSG00000250600, OTULINL, UQCRBP3, ZNF622, ENSG00000289112, RETREG1-AS1, BASP1, BASP1-AS1, LINC02223, ENSG00000233974, AC091946.1, AC010445.1, LINC02103, RNU6-909P, ENSG00000249744, RPL19P11, ENSG00000253940, AC022447.1, MTMR12, SUB1, AC034223.1, ENSG00000215156, ENSG00000290548, AC025754.1,
DNAJC21, UGT3A2, RANBP3L, SLC1A3, SLC1A3-AS1, NIPBL, NIPBL-DT, ENSG00000270558, GDNF, ENSG00000248587, AC034226.1, AC010425.1, ENSG00000248577, FYB1, C9, AC114977.2, LOC124900196, C6, ENSG00000248668, AC034222.2, ENSG00000249266, AC008875.1, ZBTB35, ENSG00000271455, ITGA2-AS1,
HSPB3, IL31RA, RNA5SP184, AC008391.1, ENSG00000225940, ENSG00000289152, PDE4D, NDUFB4P2, AC034234.1, LINC02057, ENSG00000251682, LINC03122, LINC03123, LOC101928924, RNU6-724P, LOC100422013, MIR4803, MRPS27, AC008972.1, FCHO2, ENSG00000272081, HEXB, ENSG00000249157, AC116337.3, AC108482.1,
AC108482.2, ENSG00000248909, ENSG00000254170, ENSG00000254310, FAM151B, FAM151B-DT, RPL13AP14, MEF2C, LUCAT1, SLF1, KIAA0825, AC025766.1, ENSG00000250362, AC008592.2, ENSG00000249746, AC099509.2, ERAP2, LIX1, CHD1, LOC100289230, LOC105379100, ENSG00000251026, RNA5SP189, ENSG00000250145, AC024587.2,
AC091917.1, ENSG00000202512, ENSG00000248966, AC010468.2, STARD4, EPB41L4A, EPB41L4A-DT, TRIM36, AK3P4, SEMA6A, SEMA6A-AS2, ENSG00000251311, AC114311.1, RN7SL174P, TNFAIP8, HSD17B4, SNCAIP, ENSG00000272139, AC025465.3, ZNF608, SLC27A6, ENSG00000249312, HINT1, IL4, WSPAR,
ENSG00000271128, ENSG00000279469, ENSG00000280420, TIFAB, LOC124901075, NPY6R, SNHG4, AC135457.1, ENSG00000249215, AC008438.2, ENSG00000283155, PCDHA4, PCDHA5, PCDHA6, AC005609.5, PCDHA11, AC005609.4, PCDHB6, PCDHB7, PCDHGA10, PCDHGB7, RELL2, LINC01844, ARHGAP26, NR3C1,
KCTD16, ENSG00000285605, AC008700.1, GRXCR2, AC091887.1, RBM27-POU4F3, PPP2R2B, C5orf46, ENSG00000275871, MIR143, RNU6-588P, AC022100.1, ARSI, SYNPO-AS2, TNIP1, AC008641.1, ENSG00000253897, SLC36A1, RN7SKP232, LINC01470, AC091962.1, RPL21P57, RNU6-260P, GABRA1, MAT2B,
LOC100419716, AC008662.1, ENSG00000253512, LOC101927908, AC008601.1, AC008708.1, FBLL1, NPM1, MIR3912, ENSG00000253218, LINC02995, ENSG00000253959, CPEB4, LOC102724551, AC011333.1, LINC01411, DRD1, RPS20P17, SLC34A1, ENSG00000246334, PDLIM7, GMCL2, AC008659.1, ZNF454, AC109479.3,
RUFY1, CANX, RASGEF1C, LOC102725231, RACK1, TRIM52, ENSG00000248275, DUSP22, ENSG00000287265, ENSG00000271361, ENSG00000288612, DDERMMAL, ENSG00000219993, ENSG00000285216, LOC100422564, ENSG00000237685, PAK1IP1, C6orf52, SUMO2P12, RN7SKP293, LINC02530, AL353152.1, ENSG00000287626, DTNBP1, ENSG00000289863,
RNA5SP204, TPMT, KDM1B, AL031767.1, BOLA2P3, LOC105374974, ENSG00000288851, ARMH2, RIPOR2, KATNBL1P5, H4C3, H2AC6, H2BC4, ENSG00000291336, H2BC5, ENSG00000289117, H2BC6, H2AC7, ENSG00000282988, H2BC8, H2AC10P, H2BC10, ENSG00000290789, H3C9P, BTN2A1,
ENSG00000290055, HCG11, ZNF204P, AL031118.1, GPR89P, H2BC13, H2AC13, ENSG00000217862, ENSG00000226314, PGBD1, SCAND3-AS1, LINC01623, ENSG00000204709, RN7SL471P, OR2N1P, ENSG00000251608, AL645939.4, AL645939.5, HLA-V, ENSG00000237042, MDC1, CDSN, HCG27, AL662844.4, USP8P1,
LST1, NCR3, SNORA38, ENSG00000291302, CSNK2B, GPANK1, ENSG00000263020, ABHD16A, SAPCD1, HSPA1A, HSPA1L, ENSG00000289637, ZBTB12, CFB, RNF5, AGPAT1, ENSG00000196301, HLA-DRB6, HLA-DQA2, HLA-DOA, ENSG00000225463, LINC03223, PFDN6, WDR46, MIR6834,
KIFC1, ENSG00000204188, RN7SL26P, BAK1, LEMD2, ENSG00000220583, ENSG00000196114, ENSG00000273870, SCUBE3, PPARD, CLPSL1, PANDAR, C6orf89, LOC124901525, ENSG00000280371, TFEB, FRS3, BYSL, MED20, ENSG00000288721, BICRAL, CNPY3, ENSG00000287825, TTBK1, CRIP3,
ZNF318, XPO5, POLH, ENSG00000203362, MAD2L1BP, GTPBP2, EXOSC8P1, AL136131.2, ENSG00000231881, SUPT3H, EEF1A1P42, EFHC1, ENSG00000216775, GSTA2, GSTA9P, RN7SK, GCM1, KLHL31, LRRC1, ENSG00000220635, HCRTR2, BMP5, COL21A1, EYS, AL646090.1,
LMBRD1, LINC00472, OGFRL1, KHDC1, KHDC1-AS1, ENSG00000243501, OOEP, RNU6-1016P, ENSG00000200091, ENSG00000231762, AL078599.2, ME1, PRSS35, LINC02535, PKMP3, ENSG00000219190, ZNF292, ENSG00000213204, CFAP206, RNU6-444P, LOC124901528, ENSG00000260271, ENSG00000228082, ENSG00000287397, SEC63,
RNA5SP212, ENSG00000233511, ENSG00000279498, ENSG00000287044, Z95118.2, RNU6-653P, SESN1, CEP57L1, LOC105377940, TRAF3IP2, TUBE1, FAM229B, RFPL4B, KRT18P65, ENSG00000288916, LINC02534, ENSG00000287933, NT5DC1, LOC124901385, CALHM6, TRAPPC3L, CALHM5, HDDC2, NCOA7-AS1, LOC100421513,
ENSG00000260212, EEF1DP5, BMPR1AP1, EPB41L2, RPL21P67, ENPP1, TAAR2, VNN2, TCF21, TARID, LOC128092253, AHI1, AHI1-DT, IFNGR1, LINC02539, RPSAP42, PERP, NHSL1, ENSG00000216802, LOC124900217, LINC01625, ENSG00000232618, AIG1, ENSG00000276680, RAB32,
SASH1, TAB2, GINM1, KATNA1, LATS1, RAET1L, ESR1, SYNE1-AS1, LINC02840, OPRM1, SCAF8, MIR1273C, LOC100420839, OSTCP1, HNRNPH1P1, LOC102724087, C6orf118, ENSG00000231654, AL136129.1, FAM120B, CYP2W1, AC073957.2, GPER1, AC093734.1, AC074389.3,
MAD1L1, GRIFIN, LFNG, TNRC18, MIR589, RNF216-IT1, MIR6874, RAC1, MIR3683, RPA3, UMAD1, ENSG00000283549, LOC105375148, TMEM106B, AC011891.2, ANKMY2, BZW2, ENSG00000270593, AHR, RN7SKP266, MACC1, AC002480.2, IL6, SNHG26, HYCC1,
OSBPL3, ENSG00000286507, PRR15, ENSG00000223813, WIPF3, LINC01176, AC005154.4, AQP1, PDE1C, AC018637.1, AVL9, MIR550A2, MIR550B2, ENSG00000251999, AC007350.1, DPY19L1, AC007652.1, RPS10P14, TRGJP, TARP, TRGJP1, TRGV11, AC004837.2, ENSG00000248711, RNU7-35P,
POLM, YKT6, MIR4657, MYO1G, SNHG15, UPP1, DDX43P2, ENSG00000288798, RNF138P2, RNU2-29P, TUBBP6, SUMF2, AC092447.4, ENSG00000290193, LOC100419642, ENSG00000283431, ZNF716, ENSG00000227015, ENSG00000232161, ENSG00000233782, ENSG00000225451, ENSG00000224458, ENSG00000276650, ENSG00000224669, ZNF107,
BNIP3P11, ENSG00000152926, ENSG00000239985, CCT6A3P, LOC100533634, ZNF92, AC114501.3, CCT6P1, LINC03006, CCT6A2P, GTF2IP9, ENSG00000233383, AUTS2, PMS2P7, STAG3L3, RN7SL265P, GSAP, ENSG00000237620, AC004921.2, ENSG00000281008, ENSG00000222024, MAGI2, MAGI2-AS3, GNAI1, RN7SL35P,
SEMA3A, ENSG00000227785, GRM3, ELAPOR2, AC002069.2, FAM133B, ENSG00000266794, SAMD9L, CALCR, ENSG00000225898, COL1A2-AS1, PON2, MIR591, PDAP1, BUD31, CYP3A43, AZGP1P1, ZNF3, MIR4658, ENSG00000292277, PPP1R35, AZGP1P2, ALKBH4, LRWD1, RNU6-1136P,
FBXL13, ARMC10, NAPEPLD, ENSG00000280439, AC005050.3, COG5, SLC26A4, ENSG00000226965, ENSG00000223646, LINC01393, MIR6132, ENSG00000278526, ENSG00000278482, MTND4P6, WNT2, ASZ1, KCND2, ENSG00000234927, GRM8-AS1, GCC1, SND1, ENSG00000240790, HILPDA, HILPDA-AS1, ENSG00000273184,
GARIN1B, ENSG00000241102, ENSG00000241573, TSPAN33, KLHDC10, CPA1, MKLN1, ENSG00000233263, ENSG00000236386, LOC101928782, CHCHD3, RNU6-92P, SLC35B4, AKR1B15, BPGM, ENSG00000289175, RNU6-1154P, AC091736.1, MIR490, ENSG00000231931, ENSG00000234658, TMEM213, RNU6-1272P, TBXAS1, ENSG00000241661,
SLC37A3, DENND2A, ENSG00000289788, MRPS33, DENND11, TRBV24-1, OR2A15P, NOBOX, RN7SL72P, AC092681.3, ENSG00000276538, EIF2AP1, LOC128092247, GBX1, ENSG00000290095, AC074257.1, GALNT11, ENSG00000214106, PAXIP1, PAXIP1-DT, EN2-DT, RNF32-AS1, AC006967.2, UBE3C, ENSG00000289418,
ERICH1, AC100810.3, AC115485.1, AC018398.1, GS1-24F4.2, XKR5, DEFA7P, PRSS51, LOC101929269, TDH-AS1, AF131216.5, FDFT1, AC069185.1, LINC03019, ENSG00000253257, AC011586.1, ENSG00000289145, ENSG00000279271, ENSG00000280453, PCM1, ASAH1, ENSG00000245281, PSD3, GFRA2, ENSG00000285881,
CCAR2, BIN3, PEBP4-AS1, LOXL2-AS1, LOXL2, ENSG00000253535, EBF2, TRIM35, EPHX2, MIR3622B, ENSG00000279302, MIR3622A, SCARA5, RPL36AP32, HMBOX1, KIF13B, LOC105379350, LOC107986935, LINC00589, RBPMS, RBPMS-AS1, PPP2CB, ENSG00000253377, POFUT3, TTI2,
SNORD13, LOC124902062, AC124067.2, BRF2, PLPP5, ENSG00000239218, AC048387.1, ENSG00000289603, IKBKB, IKBKB-DT, MIR4469, POMK, ENSG00000253884, ENSG00000255166, LOC728587, ENSG00000279881, ENSG00000286878, RB1CC1, ENSG00000288818, LINC02984, RN7SL323P, CHCHD7, PLAG1, SDR16C5, LINC00968,
AC104051.1, NSMAF, AC068389.1, CHD7, ASPH, MIR4470, AC120042.1, TTPA, CYP7B1, AC104232.3, DNAJC5B, SNORD87, C8orf34-AS1, LINC03020, AC103952.1, MIR2052HG, ZFHX4, PKIA-AS1, LOC101927040, ENSG00000253237, RPSAP47, ZNF704, AC012533.1, AC011773.2, CA1,
RMDN1, MMP16, ENSG00000253553, LOC105375635, MIR4661, RUNX1T1, FLJ46284, CIBAR1, CIBAR1-DT, FSBP, VIRMA, VIRMA-DT, RPS15AP26, DPY19L4, TP53INP1, UQCRB, UQCRB-AS1, MATN2, POP1, RNU6-914P, NIPAL2, ENSG00000278914, ENSG00000253415, MRPL57P7, ENSG00000229625,
AC107909.2, ENSG00000253912, FBXO43, YWHAZ, ENSG00000253395, AP003469.3, ENSG00000250684, ATP6V1C1, AP003550.1, SLC25A32, DCAF13, RIMS2, DPYS, SLC16A14P1, ENSG00000253582, ANGPT1, AC091010.1, EBAG9, AC022360.2, RN7SL228P, ENSG00000225885, LINC02855, AC090753.1, FER1L6-AS1, AC100871.2,
MTSS1, AC084116.2, LOC105375750, MYC, TMEM71, TG, RPL32P20, ST3GAL1, ENSG00000261220, AC133634.1, RNU6-144P, ENSG00000253288, ENSG00000289741, AGO2, DENND3-AS1, ENSG00000254197, ASTILCS, LY6E, GSDMD, LOC100310756, AC105219.2, SCRIB, SPATC1, MIR6850, C8orf33,
DOCK8, AL353614.1, ENSG00000232104, RCL1, JAK2, ENSG00000182347, AL135786.2, ENSG00000233367, BNC2-AS1, SAXO1, RRAGA, DENND4C, RPS6, RNU4-26P, IFT74, PLAA, IFNK, MTATP6P30, MTCO3P30, NDUFB6, NFX1, PTENP1, PTENP1-AS, UBAP2, RN7SKP114,
ENSG00000288949, ENSG00000227383, ENSG00000229207, GALT, ENSG00000258728, IL11RA, AL355377.4, ENSG00000215198, ENSG00000287287, AL133410.2, TMEM8B, ENSG00000236156, FRMPD1, ENSG00000176007, ENSG00000243085, ENSG00000234680, MIR1299, ENSG00000280077, MAMDC2, RN7SL726P, CYP1D1P, AL451127.2, LOC100420008, GCNT1, ENSG00000233526,
CEP78, LNCARSR, ENSG00000290551, FRMD3, RNU4-15P, UBQLN1, KIF27, ENSG00000213711, ISCA1, TUT7, LINC01508, DIRAS2, SYK, AL162585.1, AL355607.1, LINC00484, ROR2, NINJ1, FAM120A, FAM120AOS, PHF2, MIR548AU, ZNF169, LINC02603, FBP2,
AL354893.2, ENSG00000158169, AL161729.3, AL161729.1, VN1R51P, RNU6-798P, TSTD2, NCBP1, ENSG00000224001, TBC1D2, PLPPR1, ENSG00000234502, ALDOB, OR13C1P, AL732323.1, KLF4, ENSG00000233727, LOC100288416, ELP1, ABITRAM, RNU6-1039P, UGCG, MIR4668, WDR31, BSPRY,
ALAD, PDCD2P1, BRINP1, LINC01613, TRAF1, GSN, AL513122.2, DAB2IP, RC3H2, GPR21, ENSG00000225078, CRB2, NEK6, RABEPK, SNORA65, CDK9, MIR2861, RNA5SP296, MIR219A2HG, MIR219B, MIR219A2, CERCAM, SH3GLB2, DOLPP1, AL592211.2,
NTMT1, PRRX2, PRRX2-AS1, PTGES, FNBP1, AL136141.1, ABL1, FAM78A, RN7SL328P, RAPGEF1, CFAP77, CACFD1, SARDH, LINC02907, PPP1R26, MRPS2, PIERCE1, PAEPP1, ENSG00000290889, LOC102723971, DNLZ, ENSG00000213212, PHPT1, ENSG00000288873, ENSG00000148362,
AL807752.2, LOC124902338, MIR3621, CYSRT1, CIMIP2A, STPG3, TOR4A, EHMT1, ARRDC1-AS1, XG, ARSD, ARSF, PRKX-AS1, PRKX, ENSG00000237490, STS, PNPLA4, ENSG00000285679, ARHGAP6, GS1-600G8.3, ENSG00000235592, ENSG00000289237, NHS, SCML2, PPEF1-AS1,
MBTPS2, PRDX4, ACOT9, PCYT1B, ENSG00000276940, XK, SYTL5, TSPAN7, ENSG00000289127, BCOR, CASK, AL133329.1, ENSG00000287223, MAOA, ENSG00000270069, ZNF674-AS1, ZNF674, RGN, ZNF41, ENSG00000196741, FTSJ1, SLC35A2, GRIPAP1, GPKOW, PRICKLE3,
ENSG00000286181, ENSG00000290184, AKAP4, MAGED1, XAGE2, RPSAP62, HUWE1, WNK3, UBQLN2, SPIN2A, ZXDA, LINC01278, AMER1, AL356317.2, HEPH, RNA5SP507, FOXO4, TAF1, OGT, PHKA1, POF1B, Z83818.2, FAM133A, NAP1L3, DIAPH2-AS1,
PCDH19, TSPAN6, SRPX2, ARMCX2, FOXN3P1, Z68871.1, NXF3, TCEAL4, RPL18AP14, TBC1D8B, CLDN2, RBM41, DNAAF6, NUP62CL, NXT2, PAK3, DCX, KLHL13, WDR44, AKAP14, ENSG00000101883, NKAPP1, LAMP2, C1GALT1C1, LOC107985645,
STAG2, AIFM1, AL139234.1, ENSG00000271677, RN7SL191P, IGSF1, LOC124905218, RNA5SP514, ENSG00000235190, STK26, FRMD7, MBNL3, ENSG00000232068, HPRT1, INTS6L, INTS6L-AS1, ATP11C, AL031073.2, SLITRK4, GPR50-AS1, LOC124905237, PNMA5, ENSG00000229979, ENSG00000063587, PNCK,
PLXNB3, TKTL1, GDI1, IKBKG, SNORA56, MPP1, ENSG00000235991, ENSG00000244246, ZNF736P6Y, RN7SL702P, TMSB4Y, ENSG00000290853
